GO term: salivary gland histolysis
Species: Drosophila melanogaster
Database: Gene Ontology annotations
Description: The stage-specific break down of the larval salivary glands during Drosophila metamorphosis, to allow replacement of larval structures by tissues and structures that form the adult fly.
Identifier: GO:0035070
Synonyms: salivary gland regression
Parent terms: is a salivary gland morphogenesis; is a post-embryonic animal morphogenesis; is a anatomical structure regression; part of metamorphosis; part of instar larval or pupal morphogenesis
Aspect: biological process
Evidence codes: IMP mutant phenotype

Genes annotated directly (11):
- Dronc (Death regulator Nedd2-like caspase): involved in, IMP PMID:16485033
- br (broad): involved in, IMP PMID:10882130
- Dark (Death-associated APAF1-related killer): involved in, IMP PMID:16485033; IMP PMID:16540507
- l(2)gl (lethal (2) giant larvae): involved in, IMP PMID:10713724
- Strica (Ser/Thr-rich caspase): involved in, IMP PMID:16485033
- Mdh2 (Malate dehydrogenase 2): involved in, IMP PMID:20063412
- Dif (Dorsal-related immunity factor): involved in, IMP PMID:11973616
- MED24 (Mediator complex subunit 24): involved in, IMP PMID:20063412
- Drice (Death related ICE-like caspase): involved in, IMP PMID:16485033
- drosha (drosha): involved in, IMP PMID:25306920
- Fhos (Formin homology 2 domain containing): involved in, IMP PMID:22422652
